# arylesterase activity

Organism: Sus scrofa
Source: Gene Ontology annotations
Aspect: molecular function
Evidence codes: IBA biological aspect of ancestor; IEA electronic annotation

Catalysis of the reaction: a phenyl acetate + H2O = a phenol + acetate.

Genes annotated directly (5):
- APMAP (adipocyte plasma membrane associated protein): enables, IBA; IEA
- CA1 (carbonic anhydrase 1): enables, IEA
- PON1 (paraoxonase 1): enables, IEA; IBA
- PON2 (paraoxonase 2): enables, IEA; IBA
- PON3 (paraoxonase 3): enables, IEA

Identifier: GO:0004064
Parent terms: is a carboxylic ester hydrolase activity
